Organism: Homo sapiens
Source: DGIdb

Targets (9):
- ALOX15 (arachidonate 15-lipoxygenase): DTC
- MAPT (microtubule associated protein tau): DTC
- HSP90AA1 (heat shock protein 90 alpha family class A member 1): DTC
- KDM4A (lysine demethylase 4A): DTC
- GMNN (geminin DNA replication inhibitor): DTC
- CYP2C19 (cytochrome P450 family 2 subfamily C member 19): DTC
- CYP2C9 (cytochrome P450 family 2 subfamily C member 9): DTC
- IDH1 (isocitrate dehydrogenase (NADP(+)) 1): DTC
- SMAD3 (SMAD family member 3): DTC

Compound: POMIFERIN
